Organism: Homo sapiens
Source: Enrichr library PFOCR Pathways 2023
Set type: genes read from a pathway figure of a published paper
Resource: https://pfocr.wikipathways.org/

Genes (24):
MEF2C, MYC, JUN, ATF2, NRAS, FOS, NGF, TP53, GNA12, FAS, TAB1, EGF, MOS, TRAF2, ECSIT, NLK, JUND, HSPB1, RASA1, CD14, NFKB1, SRF, ATF4, TAB2

Gene set: PMC5987683 F3
Study: PMC5987683
